Organism: Mus musculus (genes given as human orthologs)
Source: Harmonizome dataset Allen Brain Atlas Adult Mouse Brain Tissue Gene Expression Profiles
Set type: tissue
Association: gene-tissue associations by differential expression of gene across tissues
Measurement: gene expression by in situ hybridization

High expression (1057):
SYT8, AKR1E2, GJB3, TECTA, ASB9, SLC29A1, SNUPN, STARD6, EGR4, PCK2, ATF1, BLOC1S1, MRPS28, AGFG1, GSTCD, DLGAP5, CACNG4, PCDHA11, ARHGAP6, PLXDC2, ANAPC7, PAXX, SHC1, CACNB2, CACNA1B,
ZNF286A, SLC39A8, TMEM8B, GHRL, ZNF423, ZBTB10, LAPTM5, AGRN, TDRD7, OGG1, CTLA4, YBEY, ILK, MYSM1, MEPE, TOX, ELF2, RHOC, C4orf50, LRRC71, ADGRL3, PCDHA3, NEURL2, SDHAF3, FAM217B,
TRAF3IP2, DNAJC13, SPON1, AKAP7, PGLYRP3, OXSR1, CLDN14, TM9SF1, ATG4A, PRKCH, MS4A8, REST, GGPS1, SLC29A2, NEU4, PTP4A3, AGR3, UBQLNL, GPR153, ZNF689, PYY, L1CAM, GCAT, ZFP41, RREB1,
BLOC1S5, NANOS1, DPYS, CD3D, BMERB1, ZMYND19, MAOB, ZNF428, SLC13A2, FLNB, TRAF4, PGPEP1L, PEMT, ACOT13, SLF1, KLF6, FGL1, SCGB1A1, CREG1, IGSF5, MED12L, OR1B1, CCDC136, OR52D1, POLK,
PGK2, GLB1L, MED11, SH3BGRL, EPB41L4B, TSPEAR, OPRM1, GPC1, PIK3C3, ESYT2, ADGRA1, SMNDC1, GUSB, MMP1, IL5RA, PARD6B, POLA1, ALK, TMEM258, EXOC1, CRYL1, TGFB1, GJD3, SRSF9, IFNB1,
FBXL13, HACD4, KCNK4, AGBL3, METTL8, TMEM179B, PIGV, SUCO, ITGA2, TEKT5, MLST8, KCNIP4, ELF1, GFOD2, TRPM6, TSGA13, CLEC1B, CWH43, RBM27, CNNM3, SMAD1, NPEPL1, VPS72, TLR1, EPHA1,
ADAM21, CEP68, EQTN, HEMGN, CHRNB2, RGS11, C1orf54, MMP20, JAM2, ILDR1, POLR2F, ZNF462, INPP5A, ZDHHC18, TRPS1, PPARGC1A, PRDX4, ATP10A, PCDHA4, IL7, LBX1, ARHGEF5, UBE2E3, WDR47, GPAT2,
CFAP95, MAGEE2, POLR1F, OPN1SW, WDR4, MRGPRD, DYNC1LI1, CDH24, DEDD, NTNG1, AVPI1, IL4R, OXR1, ASPM, ITM2B, UNC80, SLITRK6, RAC2, RRAD, PTK6, HRH3, KCNS2, KCTD10, CCNC, UBR7,
BMAL1, NDRG4, GTF2IRD1, UFL1, PAPPA2, SOX2, CRYBG1, TMEM150A, SYP, RAB3C, RASL11A, GRID2IP, AGGF1, PMVK, GABBR2, ATAD5, PROCR, MARCO, DDX28, ARHGAP19, CYB561D1, PLK4, BBX, COL22A1, MGAT5B,
ZNF226, AP2A1, PARD6A, TMPRSS11E, ETS1, HDAC9, GRK3, NPBWR1, ABCC5, MRGBP, TOX3, ZMYND15, PRKG2, LYPD8, TLCD2, RBFOX1, SETBP1, MYT1L, SLC24A3, SLC29A3, PCDHA7, SHISA9, GSTM3, PTPN4, PPWD1,
ATOSB, CAMK2D, DKK2, TMPO, MYCBP, KDM4D, RGS16, LTN1, ANKRD34C, MTX2, NMUR2, KCNC2, FXYD7, ADGRG6, CHAF1B, SGIP1, CAPSL, SPOCK1, PALM2AKAP2, OR13A1, SLC4A3, RIC1, ENAM, LOC100132146, SNX31,
ZNF407, TERF2, MRPL37, SLC35B1, MON1B, LOC152586, C20orf173, MEIOB, SLC6A7, C1QB, PTPN3, CENPK, STARD10, ITGA8, GPATCH8, GSS, RDH14, TSPAN32, ENDOU, PTBP1, NEB, MUC15, SLC23A2, THSD7B, COA3,
ATG5, FMO2, TP53, COL12A1, XYLT2, LAMP3, NECAB1, AKAP13, WDR64, KLF8, UTS2, STX3, GPAA1, NAPB, MIS18BP1, NOTCH4, PPP1R3D, ZNF639, PCDHA1, ALPI, STAT4, RCSD1, PRELID1, AKR1C4, ADAMTS12,
TIMP3, KAT14, CALB1, FBXO42, ADH4, ACSM2A, ZHX3, IL12A, IGFBP5, ZDHHC22, GABRA3, P2RY1, CRYBB3, NINJ2, KEL, DDHD1, MICAL2, RUSC2, TEX47, OSBPL1A, CNTN3, AXIN2, EML1, SLC5A9, ANKRD22,
LLPH, LRTM2, RAD1, TTC5, CEACAM20, CLMN, SNX29, TRPV2, CACNA1G, MYNN, EMP1, TCF7L2, RAPSN, POLE, NPFF, RAD50, EFL1, SPTBN1, SYDE2, TCOF1, RHBG, HOOK1, SUB1, ACSM5, SPTAN1,
NFATC3, STUM, MMGT1, BCL7C, FGF5, OR10W1, PLEKHH2, PHF13, FGF23, C1orf210, GRM7, ADRA2B, PHKA2, SNX7, ADARB1, RC3H1, IYD, WDR45, MCUB, GNG2, ARID5B, PLEKHG1, WRAP73, CEP152, PDIA2,
LRIT2, ACVR2B, LEF1, CEP112, LDHD, ANKRD27, PAMR1, NTPCR, ZNF565, RETREG1, VPS52, MTHFS, DPYSL5, INPP4B, IL18RAP, CHST10, PEX2, TPH1, NKAPD1, GLT6D1, TLN2, UROS, CD72, QPCTL, NCOA5,
UCHL1, ZNF804A, TAF1, SHE, GBX1, FRYL, GLIPR2, ANGPTL3, RGS13, DALRD3, DOP1A, HMMR, CNTRL, SERPINB2, ASTE1, BNC1, GJD4, ANKRD6, CLASP2, BRD7, WDFY4, BAK1, CSPP1, SLC13A1, ATF5,
KPNA2, SCAND1, MB21D2, FGR, NUDT14, MFSD1, RIMS3, GPALPP1, GADL1, CEP55, PGAP1, SH3KBP1, SPG7, LIMK1, BIRC3, KDM3B, UCP2, WDR38, SFR1, SLC17A8, GAPDH, SLC16A9, TLR7, LIF, NIN,
PCDHA9, KLRD1, DAND5, FZD10, ERCC4, OTOS, GYS2, TNNT1, TPO, GDF11, TUBB3, VAPB, UBA2, TSPAN4, PPP6C, BLVRB, GABRA4, PATE2, LYSMD4, VANGL1, NOX4, GRM1, ABHD16B, MAP3K12, ZNF579,
CSF3R, STX11, BCL3, ADAMTSL2, INTS3, PLCB4, FZD7, ZMAT4, IFNLR1, SART1, SLC1A5, UNC45A, HOXC6, SNTB1, MOB3A, CLEC6A, LY6G6D, AMD1, RNF186, YARS2, TTC27, C1orf185, ZNF569, CDAN1, DCLRE1C,
TMTC4, UQCC2, FOXR1, NUDT2, TNFSF18, WDR33, RUNX1, CTNNB1, GC, TGM4, POLR1H, REM1, DCTN1, CEACAM1, ARL3, ZNF595, ZNF365, FCGR2B, FANCD2OS, ADPRHL1, C14orf93, TBXAS1, SNX22, ZCCHC17, FARP1,
GGNBP2, SERGEF, HOXA4, MYOCD, SH3D19, ATP11B, POU2AF2, SUFU, ROBO1, SOCS6, GBX2, TMEM220, CBLN4, MICAL3, FAM161A, LRRC7, EHBP1, WDR74, TRMT10C, GPR19, RAI14, CYREN, CTNNBIP1, PCDHB12, FZD2,
YY1, KATNA1, NHLRC3, SHISAL1, TMEM150C, PCDHGB1, SP4, MAPT, OR2T8, TM7SF3, CHRNA4, EPHB3, RORB, IL17D, HMBS, RIMS2, FOXJ2, LOC100505767, SUV39H2, MAU2, TSPAN33, WDR25, C11orf91, SPMAP1, RAMP3,
EPB41L4A, IL13RA2, LYPD6, IFT70A, TGDS, GPR4, OSBPL3, PTH1R, F11R, MEI4, SCGB3A2, ABHD12B, ATAD3A, PDP1, SLC35E2B, USP35, ACSL3, CCL4, CRYZ, PRSS45P, SERTM1, FHDC1, GDPD5, ZAP70, ZDHHC17,
MEF2A, SPSB3, PTH2R, LRCOL1, TEX264, CAPN10, SPESP1, POSTN, RALYL, PRPF4, CNTNAP4, DNASE1L3, SLC22A16, HPX, KLHL25, CACNA1C, TMEM131, BTN2A2, SNORC, IGF1, ALG6, EVL, SH3BP4, ARHGAP4, ZNF341,
NMNAT2, COL24A1, CNN2, TFEB, AKR7A2, NDUFS6, PPM1A, RSRC1, CD36, CPNE7, BLOC1S2, PCDHA10, SLC17A6, BANK1, ACSF3, MYD88, CRMP1, GNGT1, APOA1, IFIT1, ITGA5, BNIP1, FGF12, CHML, SAMD5,
MEIG1, ADAMTS16, AVPR1A, STMN1, RAB4A, CYLD, SHC3, AMOTL1, SNAP47, TMEM236, PPARD, NR2F2, CD300LB, CLNK, TSG101, LMAN1L, ERRFI1, NT5DC3, HSD17B6, POP4, CWC22, ITGBL1, CPXCR1, ARHGAP29, ERO1B,
GTF3C2, TTC14, SNX8, DTL, CCR10, FAR2, LRRC63, TDRD6, TLK2, HSBP1, RFLNB, TREM1, RORA, MAST1, GDF5, NLRC3, SAV1, SLC6A19, SRGAP1, AGBL2, GALM, AP2A2, SH2D6, ZNF658, ZNF580,
ARMC12, KCNJ12, ZSWIM5, PCDHA5, SLC24A1, ICA1L, NOS3, OR5AR1, NXPH1, CD274, GLI1, PLAC8, RNF212, IL36R, MS4A2, TRARG1, DNAAF19, HENMT1, ATL1, SHOC1, ATF7, ATP6AP1, TSPAN10, ITGAE, DDB2,
CTNND1, LRRC36, GRK5, PKMYT1, MARK4, GALR2, LTA4H, XKR9, CLK1, GDF15, SCP2D1, CLEC4G, TM7SF2, BTLA, GSC, TENT5D, TARBP2, PCDHGA2, OR14J1, FAM171A2, DDIAS, TBCK, HEXD, FOXD4, CTXN2,
SNX6, HCAR1, DYNLT5, SRPX2, MIF4GD, CHKA, UPF3B, HPSE2, KCNMB1, PRKCD, TMEM41A, SLITRK3, ALPK1, AFF1, ZC3H6, CCDC134, CHAC1, NRIP3, AKAP1, GNAO1, KRT84, CLK2, AJUBA, PSMD8, MVD,
CCDC116, PDP2, GTF2H3, RBM45, TOB1, VSIR, PSMG1, RAP1GDS1, CALHM5, ITPK1, HAUS1, WRNIP1, CLIP1, KLHDC3, CYP21A2, CRADD, SLC37A1, IQCK, ZNF667, DDX50, ATP2A2, LONP1, FMC1, GSC2, IFITM3,
CSNK2A2, ABHD15, LAMA4, NAV2, MAN2B2, CFAP45, CCDC57, GOT2, GJC1, OVGP1, SLC1A2, ZFR2, FFAR2, TNFRSF10A, USP53, NEDD8, ACSL4, C16orf95, RUNX3, HPF1, MICB, SEMA4C, CIMAP2, CAPN6, C1orf74,
EPS8L2, PPP4R4, SCAI, ME1, LRRC15, MPDZ, CCAR1, PTPN14, LRFN3, UGT2A2, ARL4A, UCN3, RPH3A, SLC22A15, DAGLA, CRYBA2, PLGRKT, SLFN12L, OR10Q1, CERT1, FGD3, TFPT, ZNF524, TSPAN14, SLC35E4,
ADAM11, FZR1, NDP, CCR2, CASP4, NEK1, PRPF6, SIK3, CDKL5, GP1BB, OR51D1, AS3MT, ABCC4, SAP18, SLC13A5, LRRC72, C14orf180, ADSS2, GCKR, ZNF644, MBOAT1, SCAF11, KLHDC8A, RGMA, PLXNC1,
ADAM29, ARHGEF16, COL4A1, FAM180A, SLC10A6, MALL, GSX1, SEPTIN10, HERC2, TAAR5, EIF2S1, MSL1, PPP2R3A, TMEM245, ADAM28, C1D, PRKCG, NSMF, PIGM, CHD8, SYT9, PLPP7, KLK9, MAK, APOL6,
LHFPL2, IPO9, PCSK9, AMIGO3, DIXDC1, NPHP3, SERPINI2, OTOP3, GRM4, ZSCAN21, OIT3, PLIN4, RIOX2, CYB561A3, ECT2, PRPF38A, LIPK, IAH1, IL10, ST14, FCER1A, UBP1, FBXL2, SENP2, SEC61G,
IRAG1, KRT8, STOX2, PLIN2, LOC102288414, ENOX1, GASK1B, EDNRA, NVL, CNGA4, SARS1, EIF4E2, FBXO43, ACMSD, GALNT17, PLEKHA5, PTPRH, KCNJ9, TSHR, CCDC146, ELP2, POPDC3, DYNLRB1, GPR50, CIB3,
DRC4, CACNA2D3, PROX1, C16orf96, CDHR5, EIF6, MDC1, ATXN7L3B, RNF6, MAPK8, PPP1R16A, RUFY2, CCT6B, ZFAND6, HAAO, TKTL1, NSF, TEDDM1, FAM131B, SOX21, NDFIP1, CLYBL, PANK1, SLC7A7, LRMDA,
SERINC4, ALDOB, CCER1, AVP, RXFP1, BACE2, SPTLC2, BARD1, ZNF616, GRM2, B4GALT4, RXFP2, GPR15, PIK3C2A, BCL10, RINT1, HJV, GDPD3, TLR9, GPR12, CLIP2, GPR61, REPS2, NOS2, CFP,
SHOX2, SMAD5, SACK1H, SMAD2, SERPINA7, HIGD1B, SYT7, SNAPC3, DZIP3, NUDT18, IER3, BTNL2, FRAS1, CST5, TM4SF20, WWC1, TTLL8, CYYR1, PNRC1, PPP1R3F, ANO6, RBM4, APIP, ATP13A5, CD300LF,
ZCCHC18, VMO1, SZRD1, GPX5, ANKRD24, ALDH4A1, EOGT

Low expression (538):
GARIN5B, NEIL3, TUBAL3, LEFTY1, SPATA3, NAPA, TMEM135, ATP10B, DHDH, NLRP6, PSKH1, ZNF672, DPM2, WDR73, DHRS7, KLB, PRICKLE3, NKAP, MOV10L1, INSM2, TSC22D2, SLC22A25, ACSM3, ARFRP1, STON1,
TAMM41, BMP3, CFL1, PADI3, SLC7A14, SYNE4, SLC30A8, MRPS6, DCHS1, ZFAND4, CNTF, TFDP2, TTC9B, HMGCL, GNPDA1, NAALADL1, POFUT1, TMEM120A, KCNS3, RAB34, TRMT13, KRT15, GSTM5, ALKBH5, CXCR5,
CD8A, MST1R, C1QBP, ZBTB25, SF3B4, NUCB1, ZNF282, TBX19, CIITA, SLC4A7, POLDIP2, YPEL5, LRRN4, SNX17, PHF6, MRPL24, TOMM70, COL23A1, PHLDA2, CAMK2G, SCG3, MMP2, DLGAP2, HMOX1, LOC728763,
RSF1, MYOC, DCAF5, FNDC3B, CD22, ABCB6, SHPK, CDC26, KLHL27, CDK2AP1, XPOT, IGFN1, SYDE1, ASB10, RASL11B, SEPTIN6, MBLAC2, LXN, CCDC80, ARL14, SGCA, SLC19A2, TSLIG3A, NFIB, C2orf80,
RBM46, IKZF5, PIGG, APOL2, HOXC13, MARCHF10, ING4, UQCRQ, ARHGAP15, HAT1, PRXL2C, GSE1, SALL3, PSMD10, THAP12, PNKD, SLC16A2, REN, CBY2, SCUBE3, MFAP1, LAMTOR1, OAZ2, TNFSF12, ELMOD1,
CYP27B1, MLEC, ENPP2, ZC3HAV1, NPPC, HSPB1, VGLL4, MAPRE1, CLN8, POLR3G, MMS22L, UNC5A, EIF1AX, KIFC1, TNK2, TMEM178A, MCEE, ACP1, TPP1, C1QTNF5, CCR1, SCMH1, ANKLE1, ZNG1A, RCOR1,
JAGN1, CLVS2, ABLIM2, FOXRED2, SIPA1L1, YRDC, MAX, BLZF1, C8A, JAK1, DIAPH1, METTL24, FAM78A, LAPTM4B, PRMT9, FUNDC1, AHDC1, PFKFB3, WDR62, PDE1C, SLC5A6, SLFNL1, SWSAP1, APOB, SAMD4B,
TMEM14C, GCGR, CYB5D2, EPB41L1, APOA4, BOLA3, NETO2, POLR2E, KRT76, LAMP5, C1orf162, CFAP57, MFSD8, YAE1, RNF157, HERPUD2, TIPE2, STARD8, HOGA1, TP53BP2, RSPO3, ADTRP, SLC7A2, GORAB, CCDC182,
LYRM1, IPPK, CLBA1, SDCBP, NDUFA8, FIGNL1, C8orf33, SLC6A15, DQX1, ZBTB11, DCPS, RAX, DIO3, RAB39A, CCDC14, CPN1, BCL7B, DPP3, TMEM37, OTUD6B, MIEN1, NR6A1, FAABTP, MAGEA10, ZC3HC1,
THRSP, ARTN, KLHL7, EGLN2, RSAD2, DHX38, PARPBP, PSMB8, MCL1, C2orf69, CCDC166, PPP1R3B, AKAP14, TMEM139, MBD3, SLC7A6, TMEM263, NUMA1, USH1C, ULK4, UBA1, LARP7, CYGB, GFY, PRAM1,
PAQR3, NDUFA12, LSM4, SOCS5, C9orf50, NIFK, KRT25, TFIP11, MAPKAPK3, TMEM60, SCRG1, LACC1, MDGA1, GTF3C4, WDR70, ADIPOR1, ST6GALNAC6, GPN3, WDR27, COQ10A, TNKS2, RYR2, NAPRT, SLC28A2, LCK,
SELENOK, C5orf47, AIF1L, EVC2, THOC2, PTPRE, PSMD12, RNASEH2A, IGF2BP2, LRRC26, SRGAP3, STAB2, CCND3, ZC3HAV1L, SEL1L, CFAP96, HSPA14, C16orf86, POMT1, ENDOV, LAYN, FBXW5, SCUBE1, PLSCR5, SIGMAR1,
FLNC, KLF12, ACSM4, NDUFA3, TTC23, GULP1, SF3B3, F2RL3, CCDC106, CD226, GAD1, MED26, CHST15, SRP14, SIPA1L3, BATF2, MMP23B, NDUFV1, MIDN, RBIS, FREM1, RPTOR, FAM217A, IRAK1, PKIG,
PSPH, FUT1, ANO2, TMTC1, C11orf86, SLC25A46, IPO11, RNF207, MYO7A, SCP2, GPT, PAK6, CYP4A11, SSBP2, GORASP1, APOBEC2, USB1, FEZF2, LGI2, BRPF1, ME3, MALSU1, ZNF174, VSIG4, SLC9A6,
GZMH, GPR143, PFN4, RAP1GAP2, ARF4, MSRB3, HNRNPH2, TFRC, COL6A1, XRN1, PHOSPHO1, NAAA, C3, EIF3K, IL11RA, KPNA7, RNF139, ZIK1, CRYGD, TENT4B, LRRN4CL, SULT2B1, ASF1B, RHOQ, KATNIP,
NFXL1, PBX2, ERLIN2, TADA1, LDHC, CCDC126, GPR174, TM4SF4, CSRP3, PSENEN, ATF3, TTBK1, HMOX2, NUTF2, HYKK, GFRA4, ASIC1, DNAJC12, TOMM40, PRELID3A, RAB19, MIOS, PLEKHO1, KANK4, TMEM218,
CDCP1, HUS1, RBM47, COL7A1, PKHD1, AFDN, PSMD1, IDO2, PDIA3, EFR3A, TMEM151B, POP5, DUSP29, GADD45A, BRI3, C2orf76, CCL13, TMEM101, NEUROD2, TAOK3, MPPE1, HYAL2, PAPOLA, C3orf62, SMARCC1,
MTMR2, RUMY1, CCDC33, WDR31, EHD1, STX12, ALG1, HOXB5, POLE2, LRRC73, RBCK1, COX6B2, DMRT1, IHH, TPPP2, TBX22, TXNL4A, CDH9, ROBO4, PRKAG3, MYBPHL, FXN, NQO2, BID, MEGF8,
FHIP1A, TMEM231, TRIML1, TLCD3A, WDR18, MMP8, RTN2, BMPR1A, AMER3, TEX2, CDC42BPB, ROR2, CLIP4, ITK, TAAR6, SP6, UGP2, NDUFAF3, SMARCE1, RAB5IF, POLR1B, NEURL1, SHLD2, CNIH4, PPP1R14D,
C8orf58, SAXO4, RAPGEF4, RNF144A, SEC16B, IFT20, SAP30L, MAGI2, DPF3, ACTC1, CHMP3, TAS2R14, PSMD7, NDUFV2, C15orf61, TEX12, ARHGAP39, NGEF, HDHD2, SH2D4A, RASA3, SOAT2, ATP5MF-PTCD1, ERP27, ROM1,
COL8A2, APLP1, KRT6B, ZBTB48, IGF2BP3, LRRC61, AP5Z1, MTRF1L, DNAJB14, RMND5B, C12orf43, ASGR1, POLR2B, TSEN54, LCLAT1, KCNA7, FBXW9, DEF6, ZBTB46, MAMDC2, BORCS6, CFAP184, KICS2, CCDC171, TMEM59L,
LRIF1, EPOP, WDR19, DOK1, BCL2L11, DUSP28, RIN3, RRAGB, CENPQ, COX17, LRRC58, AADACL4, TRIAP1

Set: Rhomboid nucleus
One of the median nuclei of the thalamus, bordering the third ventricle and ventral to the central medial nucleus. (BRENDA Tissue and Enzyme Source Ontology, BTO_0002458)
